negative regulation of calcidiol 1-monooxygenase activity (GO:0010956)
Homo sapiens, miEAA, GO Annotations indirect mature

microRNAs (38):
- hsa-miR-18a-3p
- hsa-miR-146a-5p
- hsa-miR-15a-5p
- hsa-let-7a-5p
- hsa-miR-5681a
- hsa-miR-6758-5p
- hsa-miR-1827
- hsa-miR-9-5p
- hsa-miR-138-5p
- hsa-miR-26b-5p
- hsa-miR-199a-5p
- hsa-miR-16-5p
- hsa-miR-34a-5p
- hsa-miR-2682-5p
- hsa-miR-508-3p
- hsa-miR-4471
- hsa-miR-8059
- hsa-miR-548au-3p
- hsa-miR-142-3p
- hsa-miR-1292-5p
- hsa-miR-6882-3p
- hsa-miR-139-5p
- hsa-miR-196b-5p
- hsa-miR-6894-3p
- hsa-miR-7-5p
- hsa-miR-4311
- hsa-miR-4290
- hsa-miR-146b-5p
- hsa-miR-92a-3p
- hsa-miR-34b-5p
- hsa-miR-449c-5p
- hsa-miR-155-5p
- hsa-miR-1178-5p
- hsa-miR-31-5p
- hsa-miR-9-3p
- hsa-miR-339-3p
- hsa-miR-21-5p
- hsa-miR-6856-5p
